myosin II complex
Macaca mulatta, Gene Ontology annotations

A myosin complex containing two class II myosin heavy chains, two myosin essential light chains and two myosin regulatory light chains. Also known as classical myosin or conventional myosin, the myosin II class includes the major muscle myosin of vertebrate and invertebrate muscle, and is characterized by alpha-helical coiled coil tails that self assemble to form a variety of filament structures.

Identifier: GO:0016460
Parent terms: is a myosin complex
Child terms with annotated genes: muscle myosin complex (2)
Aspect: cellular component
Evidence codes: IBA biological aspect of ancestor; IEA electronic annotation

Genes annotated directly (3):
- MYH1 (myosin heavy chain 1): part of, IEA
- MYH10 (myosin heavy chain 10): part of, IEA; IBA
- MYH9 (myosin heavy chain 9): part of, IEA; IBA

Genes annotated directly: part of, IBA (17):
- MYL3 (myosin light chain 3)
- MYH13 (myosin heavy chain 13)
- A0A5F8AER7
- MYL4 (myosin light chain 4)
- MYL6 (myosin light chain 6)
- MYO18B (myosin XVIIIB)
- MYH15 (myosin heavy chain 15)
- MYH4 (myosin heavy chain 4)
- LOC697761 (myosin light polypeptide 6 pseudogene)
- MYO18A (myosin XVIIIA)
- MYH3 (myosin heavy chain 3)
- TNNC1 (troponin C1, slow skeletal and cardiac type)
- MYL6B (myosin light chain 6B)
- LOC710137
- MYH7B (myosin heavy chain 7B)
- MYL1 (myosin light chain 1)
- CETN3 (centrin 3)

Genes annotated directly: part of, IBA; IEA (4):
MYL12B, MYH11, MYH14, MYL9
